# positive regulation of supramolecular fiber organization (GO:1902905)

Organism: Caenorhabditis elegans
Source: WormEnrichr library Coexpression Predicted GO Biological Process 2018
Set type: genes predicted for the term from their co-expression with genes already linked to it

Genes (196):
unc-89, unc-54, rig-6, hda-4, lin-17, mlc-1, tnt-3, unc-44, ZC190.4, acy-1, pxn-2, tax-6, ace-2, rrc-1, hlh-30, cfi-1, vab-19, F54D1.6, egl-44, ptp-3, C14B9.2, trak-1, kin-36, deb-1, mrp-1,
lin-14, mca-2, uig-1, unc-49, sdpn-1, acr-8, sem-4, let-756, zag-1, kcc-2, eps-8, phy-2, twk-18, tln-1, egl-13, unc-96, dlg-1, tag-343, lin-2, eff-1, dys-1, acy-3, jph-1, vha-12, unc-52,
gid-2, sup-37, ceh-18, kgb-1, nid-1, zoo-1, plx-2, B0198.3, kin-2, exc-7, egl-8, rgl-1, twk-8, myrf-1, vha-20, alg-1, kin-29, dlk-1, F35H10.10, him-4, bar-1, lev-11, apa-2, unc-105, set-30,
grh-1, cst-2, dre-1, ptrn-1, tsp-14, acn-1, eef-1A.2, jmjd-3.1, sca-1, slo-1, lin-59, mup-2, rbc-1, ace-1, nhl-1, pat-12, plc-1, tub-2, iff-2, tni-1, unc-68, nep-2, ajm-1, mab-31, ldb-1,
unc-73, pat-2, let-268, dig-1, lrch-1, egl-30, sup-12, hlb-1, blmp-1, syg-2, myo-1, nkb-3, myo-3, let-805, eat-17, unc-13, lrp-1, bli-3, asb-2, klc-2, exc-5, C14H10.3, soc-2, ikb-1, frm-3,
epi-1, dyc-1, vha-5, unc-83, syg-1, sma-5, dpy-18, F11E6.8, unc-112, sma-9, mlk-1, T04B8.5, F43B10.1, lrp-2, vab-10, gon-1, tpa-1, pat-4, madd-2, saeg-1, dep-1, zfh-2, ptr-1, kin-20, hif-1,
asd-2, egl-15, grdn-1, zipt-13, aex-3, rei-2, alp-1, camt-1, feh-1, unc-36, toca-1, lin-1, mbl-1, lam-2, atgp-1, unc-70, efn-2, mig-10, let-2, jac-1, unc-53, mca-3, gas-1, syd-2, rpm-1,
fut-8, unc-43, bicd-1, mig-15, nhr-3, shn-1, emb-9, got-1.2, unc-82, egl-19, ctsa-2, rpl-11.2, sdha-1, apl-1, mig-6, catp-1, tmc-1, par-1, spc-1, nlg-1, pry-1
